Disease: progressive ataxia absent speech neurodevelopmental disorder with poor growth and dysmorphic facies
Species: Rattus norvegicus
Database: Alliance of Genome Resources disease annotations
Description: A syndrome characterized by dysmorphic facies, delayed motor development with ataxic or spastic gait, impaired intellectual development with absent speech, and poor overall growth, including microcephaly and short stature,  that has material basis in homozygous mutation in the SEL1L gene on chromosome 14q31.
Identifier: DOID:0070813
Synonyms: NEDGSAF
Parent terms: is a autosomal recessive disease; is a syndrome; is a Facies; is a Ataxia; is a speech disorder
Evidence codes: IEA electronic annotation

Associated genes (1):
- Sel1l (SEL1L adaptor subunit of SYVN1 ubiquitin ligase): implicated via orthology, IEA based on SEL1L (Hsa)
